hsa-miR-378i
Homo sapiens, ENCORI (starBase), predicted sites supported by Argonaute CLIP-seq

Targets (452):
ABAT, AC118553.2, ACAP2, ACP1, ADAR, ADD2, ADIPOR2, AGO1, AHCTF1, AKAP11, AKAP13, AL035461.3, ALDH3A2, ALDH4A1, AMMECR1L, AMOT, ANKRD52, ANP32E, AP2B1, AP2M1, AP5Z1, APLP2, ARF3, ARHGAP11A, ARHGEF12,
ARID1A, ARID5B, ARL10, ARL8B, ARMH3, ATF6, ATG12, ATRN, ATXN2L, ATXN7L3B, B3GALT6, BAZ1B, BCCIP, BEND4, BHLHE40, BICRA, BLTP3A, BMP2, BRAF, BRD3, BRD4, BSN, C11orf87, C12orf43, C1orf116,
C1orf21, C4orf46, CAB39, CALD1, CAMSAP3, CAND1, CAPRIN2, CARM1, CAVIN1, CBX3, CCR7, CD55, CDC23, CDC50A, CDS2, CEBPG, CELSR3, CHAMP1, CHD9, CIZ1, CLOCK, CMYA5, CNIH1, CNOT6, COASY,
COL6A2, COX15, CPD, CREBRF, CRLF3, CRLS1, CSRNP3, CTNNA1, CTSF, DBF4, DBN1, DCBLD2, DCK, DCTN5, DDAH1, DDI2, DDX3X, DDX6, DEDD, DGCR2, DGCR8, DHX36, DIRAS1, DLAT, DMXL2,
DYNC1LI2, DYRK1A, E2F2, EFNA5, EIF4E2, EIF4G3, ELK4, ENSA, ENTR1, EPDR1, ERGIC1, EXD3, EYA3, FAM219B, FAM8A1, FBXL20, FBXW11, FGF12, FGFBP3, FKBP5, FKBP9, FMNL3, FOSL1, FOSL2, FRS2,
FYCO1, FZD5, GALNT3, GALNT6, GATA2, GATA4, GDAP1, GET1, GFPT1, GLOD4, GLS, GNA13, GNG12, GOLGA3, GPCPD1, GPM6B, GPR180, GPT2, GSTA4, GUCD1, HACD2, HAPSTR1, HARS1, HERC2, HGSNAT,
HIC2, HIPK2, HIPK3, HIVEP3, HMGCS1, HNRNPA1, HOXB3, HSPA12A, ICE2, IGF1R, IGFBP4, IL6ST, INHBB, INO80E, INTS4, IPO9, IRGQ, ISCA1, ITGA2, ITPRIPL2, JADE2, JPT2, KCNIP2, KCNJ10, KCNJ11,
KDM5A, KDM5C, KLHL21, KLK4, KMT2D, KMT5B, KNOP1, KPNA4, KPNA6, KPNB1, LDLRAD2, LETM1, LIPG, LNPEP, LPL, LRRC20, MACROH2A1, MAGI3, MAPK1, MARCKS, MBIP, MED26, MEF2D, MGAT5, MKLN1,
MLXIP, MNT, MOCS1, MROH7-TTC4, MRPS16, MSI2, MSL2, MUC5B, MYO1B, NAA15, NAPG, NCAPD2, NCAPG, NCEH1, NCOR2, NCR3LG1, NDFIP2, NECTIN1, NEIL3, NF1, NFAT5, NFIX, NFX1, NHLRC2, NHSL3,
NIPA1, NISCH, NKX3-1, NR3C1, NR4A1, NRP1, NT5DC1, NT5DC3, NT5E, NUAK2, NUB1, NUFIP2, NUMB, NUP155, NUP160, NUP210, NUP58, NYNRIN, ONECUT2, PAFAH1B1, PAIP2, PAK2, PAPOLA, PARD6G, PDCD7,
PDIA4, PDIK1L, PDK1, PDS5A, PDXP, PEBP1, PEF1, PEG10, PEX5, PGR, PHC1, PHC3, PHLDA1, PI4K2A, PIGS, PIK3R3, PIM2, PINX1, PIP4K2A, PITPNA, PITPNM2, PLAGL2, PLEKHA2, PLEKHO2, PLPP2,
PODXL, POLA2, POLR2C, POMT2, POU2F1, PPARA, PPFIA2, PPM1K, PPP1R8, PPP4R1, PRKAR1A, PRKDC, PRRC2C, PSMD1, PTGES3, PTK2, PTPN11, PTPRT, PUS7L, PWP1, RAB10, RAB13, RALGAPB, RAN, RANBP10,
RAP1A, RAPGEF5, RAPH1, RBM14, RBM14-RBM4, RBM4, RBM8A, RBMS1, RBMXL1, RBX1, RCC2, RDH10, RDH11, REST, RFC1, RHBDD1, RIMS4, RIPOR1, RIT1, RLIG1, RNF168, RPL15, RPL23A, RPL31, RPN2,
RPS6KA2, RREB1, RSL1D1, RTL10, SAMD1, SAR1B, SARM1, SBDS, SBF1, SCML1, SCRG1, SDAD1, SEC63, SECISBP2L, SEH1L, SELENOW, SERINC1, SESTD1, SETD5, SETD7, SFSWAP, SFT2D2, SFT2D3, SFXN5, SGCB,
SHANK3, SKP1, SKP2, SLC25A6, SLC2A1, SLC31A1, SLC38A1, SLC39A9, SLC60A1, SLC71A1, SLC7A1, SLC7A5, SLC7A6, SMAD5, SMURF2, SOBP, SOX6, SOX7, SPATA2, SPOPL, SRRM1, SRSF2, SRSF3, SSH1, STYX,
SUCO, TACC1, TAF4, TAOK2, TBC1D16, TBC1D20, TBCK, TBX3, TCF3, TENT4B, TGFBR3, THUMPD1, TMEM181, TMEM184B, TMEM245, TMEM50A, TMEM86A, TNRC6B, TNRC6C, TNS3, TOB2, TOLLIP, TOR1B, TRIM4, TRIM44,
TSPAN14, TTC4, TTC5, TTN, TULP4, UBE2K, UBE2W, UBL4A, UBR1, UNG, USP53, VAMP2, VANGL1, VAT1L, VCP, VKORC1L1, VPS35, WARS1, WASL, WDCP, WDR75, WSB1, WSB2, WWTR1, XPNPEP3,
XYLB, YWHAG, Z83844.2, ZBTB18, ZBTB20, ZBTB5, ZC3H18, ZC3HAV1, ZC3HAV1L, ZCCHC24, ZDHHC2, ZDHHC9, ZER1, ZFP36L2, ZHX1, ZMIZ2, ZNF134, ZNF189, ZNF207, ZNF317, ZNF331, ZNF507, ZNF623, ZNF638, ZNF652,
ZNF704, ZNF776
